Organism: Homo sapiens
Source: ChEA3 tissue library, pancreas
Content: genes co-expressed with the factor in samples of this tissue

Co-expressed genes (300):
TASOR, ELK4, VCPIP1, RAPGEF6, EPS15, DENND4A, NCOA3, ARHGEF12, FAM117B, MARF1, USP24, DDX6, ZMYM4, WAPL, RNF169, PHC3, GIT2, PUM2, RABEP1, PIGCP1, PHF3, MKLN1, ZNF267, EMSY, CCSER2,
MSL2, ARFGEF1, ZNF106, ZFAND4, TBCEL, SENP1, UBXN2B, QSER1, RNF20, KAT6A, USP3, ZNF41, EEIG2, ZNF845, LCOR, MED13, GPATCH11, NFATC3, STRN, ATP7A, KDM1B, ZNF81, TCP11L2, CBLL1, ETV3,
SETX, KLF12, EYA3, CSNK1G3, RICTOR, XRN1, PRKD3, RNF111, SOS1, USP25, VIRMA, SIN3A, USP45, ERBIN, USP15, PALS1, KIF1B, RAB2B, RAB8B, ASXL2, HELZ, LATS1, GDAP2, ACAP2, SLC25A30,
GPBP1L1, RMND5A, HMG20A, BTRC, CNOT6L, ZNF143, ARNT, ATF2, NHLRC2, FAM120B, CEP120, SPAST, AQR, TIGIT, BICRAL, SMARCA5, ATXN1, EFL1, STAT4, CNOT4, PIK3CA, MED13L, USP34, CRNKL1, DCLRE1A,
PDS5A, LYST, FRYL, CREB1, SEC24B, USP12, ZCCHC7, ZBTB33, USF3, EXOC6B, WASHC4, TET2, ZNF407, ZNF624, AGTPBP1, CASC3, EIF4E3, ANKRD13A, ZBTB1, AC137675.1, ZNF510, NPAT, TLR1, DCAF1, SCYL2,
ASB7, CARNMT1, CTC-493P15.2, MFAP1, ZSWIM6, ANKRD17, GS1-466O4.2, MYO5A, RNF141, RP11-438J1.1, BRWD3, AFF1, IPMK, BACH2, PDS5B, ZBTB11, LRBA, ZCCHC2, PRR14L, COX6CP8, WNK1, TUT7, MIER1, OSBPL11, USP32,
PARG, AP4E1, LIN54, LYSMD3, STAM2, VPS13A, FBXO30, MPHOSPH9, ZEB1, SACS, CTD-2245F17.3, FBXO38, TAB2, SLC24A1, UBE4B, RASGRP1, ZMAT2, RBBP5, TAF1, ARID2, CTR9, IQGAP1, TBC1D5, MCM9, GIGYF2,
PIKFYVE, ZNF148, NUP50, ZFX, UBR2, RPS29P26, AGFG1, SMC1A, TTC21B, YOD1, USP9X, DCUN1D1, USP48, RP11-717K11.2, ATR, SMCHD1, EPB41, GU182360.3, STAG1, MTM1, DCAF12, PCMTD1, CRIP1P1, RNF38, ICE2,
ZBTB24, RC3H1, CD2AP, TRAPPC8, SBNO1, BMP2K, HIPK2, ZC3HAV1, APAF1, SNX25, CSNK1G1, RHBDD1, TRIM23, RP3-422G23.3, SSH2, DENND4C, SLAIN2, GAB1, RP11-368E13.1, WDR11, STAU2, GTF2A1, ZNF420, MAPK8, RP11-359P18.6,
CDYL, SH3BP5, RB1, FOXN3, PIK3CB, PPP6R3, PICALM, MBD2, DNAJC16, BCL2, TJP1, KCNN3, MPP7, DNAJC21, SOS2, AC013264.1, HACE1, BBOF1, EXOC6, LRCH1, NSUN3, ZBTB21, NEK4, ASAP1, NUP153,
C1orf162, PPP2R1B, FAM114A2, THAP12, SMAP2, PTK2, ACTR3, AGO2, CALCOCO2, RBL2, RELL1, SAMD3, OMA1, MAN1A2, CYRIA, PTP4A2, LCORL, ZFP3, AP3M1, SHOC2, FBXL4, PPP3R1, ZXDB, UBR5, VPS13D,
MAP2K4, KLHL8, FAM13B, BCOR, WDFY3, CDC42SE2, FCHSD2, GPRIN3, GU182338.2, IK, RP2, PIK3C3, MTMR12, NCOA4, TSLIG3B, CLOCK, NSFP1, RC3H2, MYO9A, TRPM7, TMEM131L, NFKB1, NCOA2, MBNL3, ZNF507

Transcription factor: ZBTB44 (zinc finger and BTB domain containing 44)
